# FMN biosynthetic process

Organism: Macaca mulatta
Source: Gene Ontology annotations
Aspect: biological process
Evidence codes: IBA biological aspect of ancestor; IEA electronic annotation

The chemical reactions and pathways resulting in the formation of FMN, the oxidized form of flavin mononucleotide (riboflavin 5'-(dihydrogen phosphate)), which acts as a coenzyme for a number of oxidative enzymes including NADH dehydrogenase.

Genes annotated directly (1):
- RFK (riboflavin kinase): involved in, IBA; IEA

Identifier: GO:0009398
Synonyms: FMN anabolism; FMN biosynthesis; FMN formation; FMN synthesis
Parent terms: is a ribonucleoside monophosphate biosynthetic process; is a ribonucleotide biosynthetic process; is a flavin-containing compound biosynthetic process; is a FMN metabolic process
